Organism: Homo sapiens
Source: DIANA-TarBase v9

Targets supported by CLASH (1):
- MT-CYB (mitochondrially encoded cytochrome b)

Targets supported by CLASH, HITS-CLIP, PAR-CLIP (1):
PRPF8

Targets supported by Chimeric fragments (1):
- IRF2BP2 (interferon regulatory factor 2 binding protein 2)

Targets supported by HITS-CLIP (1056):
KIF1B, KDM3A, PPHLN1, SMOC1, DST, AHCY, FEN1, NIPA1, XBP1, AKT2, TSG101, AKAP13, NDUFB10, ELAVL2, ITGA2, HACL1, ERMP1, SLC35E3, KLC2, DMXL1, ZDHHC16, HDLBP, ASCC3, ING3, TMEM168,
CLUH, NSD2, SLC3A2, DPYSL2, GTF3C1, NR2C1, TASOR, TRIM36, GRIA3, TRPM7, MDH1, WWP1, BBS7, SLC29A1, ME2, ZDHHC17, NCKAP1L, ADAMTS9, CREBRF, CTSB, PHF2, NAB1, TNFSF10, BNIP2, SOD1,
VEGFC, LRRC47, CNN2, SMARCA5, ANKRD17, IP6K1, DDX23, TPST1, ZMYM3, USP47, GNE, NCOA6, PCSK5, CAMK1D, SLC9A1, MTA3, CELF1, DRP2, FMR1, ARF6, CDC6, GALNT3, FARSB, DOCK10, ZFTA,
WAPL, THSD4, UBE2Q1, ZNF609, IKBKB, PHC2, SLC25A16, EPS8, CHURC1-FNTB, TKT, DENND2B, APEX2, SLC2A13, CDCA4, SETBP1, SEZ6L, NRP2, TAF3, SETD3, CLASP1, TRIM71, PDIA3, RELT, GNAO1, AFF4,
TMX2-CTNND1, ITSN1, FOXG1, AXL, UNC13B, FBXO28, PLXNB3, CAMTA1, ALK, SPATA20, PIANP, ENSG00000256500, CUL3, RPP40, TCP1, TMA7, GPS1, TRMT10C, MAST3, USP3, METAP1, ENSG00000281938, RORB, ANKFY1, EIF3G,
ASTN2, STK25, NUMB, SLC35G2, MARK3, DDC, HELZ, THSD8, FABP7, GPR22, KIF2C, SLC25A13, SAR1A, SLC35A2, PLCD3, AKR7A2, RBM41, ARPC3, ABCC1, TENM3, TMEM87B, PEX5L, DENND6A, BPTF, YTHDC2,
RPAP1, CEP55, CDC5L, ENSG00000284820, SLITRK2, USP7, KIF5B, LZTFL1, HPCAL4, AKIRIN2, RFX3, DCUN1D5, SSTR1, ZNF292, PRKAR1A, C7orf25, NRIP1, B3GALT1, SESTD1, CLINT1, CNEP1R1, NIPSNAP1, PRORP, ETV5, IRF2BP1,
KDM5C, SRCAP, ZHX3, FAM8A1, RPN2, DYNC1LI2, MYO9A, NSG1, RIMS2, MAGI1, TTYH1, LUC7L3, NECTIN4, TRANK1, PELI1, COL4A3, SPTBN2, ENSG00000256646, ENSG00000289694, UBLCP1, ZNFX1, SBDS, TLK1, AFG3L2, RLF,
BSN, KAT2A, ZMYM4, ZBTB21, RAVER1, NHSL2, IFNAR1, HMGCLL1, SQLE, RPL5, KDM1B, PRPF38B, HERC4, SUCO, GPAA1, POLR3C, SNF8, GOLGB1, MED15, CNOT2, ERBIN, AK9, UCK2, ARL2, BCL9,
MICAL3, AUTS2, UBA1, DHX15, GTF2F1, GORASP2, CCT6A, HBP1, EMC2, DFFA, TTN, MED14, PPP1R21, OGT, TBC1D15, ATF6B, SRRM4, SYNRG, TXNIP, CNN3, WASF1, BZW2, TOPBP1, GNAQ, C1orf21,
HSPG2, MBD5, NCOA3, SERTAD1, TNC, HSPB1, ADAM22, MMP2, FAM114A1, TMEM178B, AKT1, HIVEP2, ABCC8, EEIG1, FAM114A2, SCRN3, ZNF654, AKAP9, ELP2, ELP6, ZBTB1, PPP1R1A, PRPF19, CEP152, DCPH1,
MRS2, UBE3C, RGPD6, CACNA2D1, SLC9A2, RBM15B, NR1D2, UNC13C, NTN1, SCRN1, ATRX, PCMT1, COMMD2, MAML2, PCYOX1, ELL, DHTKD1, KTN1, PPP1R12C, SERPINE2, SH3D19, SP4, PLXNA2, ENSG00000285505, CIC,
RCOR2, THUMPD3, CCNT1, TXLNG, ANKRD44, ARID4B, DOT1L, ST7L, PCLO, COL5A1, IFT81, TGS1, CPNE3, SRGAP2, PRKDC, TUBA1B, DGKE, MAPK8, JPT2, FLRT3, SEC31A, UBE4A, SNX27, CACNA1B, SMARCA1,
ROR1, SCAI, MBD6, SEPTIN9, DDHD2, AHDC1, ATP1A1, ENSG00000282034, TMEM8B, CACNB1, BAIAP3, PICALM, GLG1, ZC3H7B, DENND2C, MED1, VPS18, HMBOX1, CITED2, EEFSEC, PTP4A1, FAABTP, PTPRM, NEK7, CYFIP1,
SAMD12, ABCA1, SYN1, LHX2, PALS2, NUP160, AMOTL2, VAMP7, PDZD8, PHF13, PTPN5, PCGF2, MICU1, SPTBN1, LONP1, ENSG00000285218, FMN2, MAPK8IP3, SNCB, FASTKD1, DYSF, PFKM, AP3M2, APPBP2, VPS25,
DHX16, TRAFD1, NECTIN1, NOP58, ATP1A3, DENND4B, CNTNAP2, H2AC6, TBC1D19, NECAB1, MMGT1, H2AC12, RAB3GAP1, UNC45B, MYBL2, ATG3, ZNF148, PRIMPOL, ROBO1, HERC3, TRIP12, TUT4, GGCX, NME5, PPIP5K2,
UBA6, NOP2, TSLIG3B, CNTN1, PCDHGB5, CASP8, CA10, PLCB3, IPO5, ARFGEF1, ERCC6, GRM7, ZBTB26, SHISA4, PAF1, BACE1, PCDH17, HNRNPM, CTBP1, SORBS2, URB1, SS18, SERPINE1, HIPK3, OTUD6B,
GRSF1, DHX38, DCP1A, GEM, NLGN4X, SLC44A2, GOLM1, ATG14, DYNLT1, MYOM1, RBFOX1, ENSG00000258790, TENM2, CHRNA2, ARIH1, ENSG00000289282, ENSG00000249967, ADD2, TWSG1, LRRN2, CTCF, KCNQ5, PAK3, ZBTB2, ATP6V1D,
TRMT9B, CLSTN2, PRKD2, ABI3BP, FSTL1, TTC8, NRXN3, NIPBL, TSHZ1, MSL2, XPO1, MDM4, GARRE1, CDKAL1, TPRG1L, USP4, C14orf119, AAK1, ENSG00000261582, ACO2, ASCC1, TRPC4AP, CNOT11, DDX5, NOCT,
KIDINS220, CPAP, MME, MMS19, SPRY4, RASSF8, MAGED1, KPNA3, SLC2A1, MATN3, PTPA, DNAH7, AXIN1, C21orf91, ZC3H4, TNKS2, GTF3C4, PATJ, IRF2BPL, COPS3, FBXO30, CPLX2, ITFG1, RALGDS, CLSTN3,
SCG3, LAMA5, MAPK8IP1, SHROOM3, RASA1, PRKAG1, YBX3, APTX, CPSF4, ACTN4, MYOF, HASPIN, SCD5, TSPYL4, GALNT16, TLN1, HADHB, LRRC57, PXDN, DDX47, KLHL29, MARK1, PTPRU, ZFYVE9, F2RL1,
SLC6A6, SALL4, SNX29, SEMA4C, P4HA1, ZFHX2, LMNB2, BLOC1S1, VKORC1L1, IARS1, LRRC1, UBR5, TF, CD99L2, QKI, PEDS1-UBE2V1, FAM171B, WDR55, ADCY3, DNM1, FAM161B, CRIM1, SMCHD1, FNTB, CXXC1,
MAPKBP1, MYCBP2, PIM2, JAM3, ALAS1, ABI1, FLNC, ZNF341, RNF2, GRK3, MNT, BMP7, RTCB, ATR, ZBTB39, FMNL2, PPARG, PEAK1, NEK4, LARP4B, GAP43, ARHGEF9, P3R3URF-PIK3R3, UPF1, MAP4K3,
PATZ1, PDE5A, ABCC2, C1orf115, RABL3, DDHD1, PRTG, NDRG2, GAS7, EIF2AK4, LHFPL2, RUFY3, MAK16, TFEB, LAMB1, PABIR1, THRB, SACM1L, PIAS4, SASH1, PIK3C2B, ZHX1, ASXL3, GRHPR, TMED7,
CAB39, THSD1, MAMDC2, SYNE1, THBS1, ST7, ANK2, DCTN3, SRRM1, SETD1A, CHCHD4, PAPOLA, MPP2, NR2C2, CERS2, MPC2, CTNND1, YWHAB, ST8SIA3, LONP2, TRNT1, ANKRD52, CELSR2, ZMYM2, TMTC3,
SIPA1L1, RNF216, EXOSC6, DNAJC14, RSRC2, CACNG8, DHX35, FN1, ALDH18A1, HNRNPD, RALGPS2, ST3GAL5, LIMCH1, TUG1, EPB41L5, KCNV1, PAK4, PRKACB, CACNB2, STC1, INHBB, SURF1, FBXL19, BCDIN3D, PTPRD,
GNA13, STOX1, EOGT, DDX17, KMT2A, BAZ1A, RBM12B, TCTN3, LRRTM2, FAM120C, HECA, KLHL11, MINPP1, TBR1, CAMKK1, HDAC3, PTBP1, BRD10, TRIM8, LOC128071547, AP2B1, NR6A1, GNA12, AHCYL1, PITPNM3,
TRUB2, NTPCR, PREP, AMPH, OGFOD1, ANKRD6, EPHA4, AFF2, YLPM1, GTPBP1, MYL2, BRAP, RBM4B, NPEPPS, PDS5B, VPS8, SMPD1, ANKS1B, RAP2B, CD93, H3C13, ATP1A2, PPM1G, RARG, ACSL6,
ZDHHC21, ANKRD13C, MEGF9, DNAI7, DCHS1, BCAS3, ENSG00000258064, PAIP2B, PRRC2A, GREB1, MRPL2, STX1A, PKD2, PPP1R16B, MEF2D, STX17, ZNF687, STEAP3, MED12L, MED13, SLMAP, GPT2, PPM1H, NDUFS1, GNB1L,
HS2ST1, AFF1, NDST3, TMEM154, FBXO33, SOBP, SLC16A7, DYNC2H1, PRKCG, SRSF2, HSP90B1, FAM171A1, DOK6, PCYOX1L, MYO6, ARPP21, HELLS, HDAC4, MFSD6, VCAN, ORC5, DYNC1H1, MBD4, AKAP8L, PHF6,
KIAA1217, FBN2, TFRC, ACLY, NUAK1, POMT2, GPRASP2, COL4A2, TTC7B, ATXN7L3B, MATN2, GNB1, CPT2, AGFG2, GNPTG, E2F3, MARS2, MAST4, LRTM2, AMOTL1, TOP2B, PPP4R4, DCLK3, KCTD2, REST,
SMARCA4, CCDC126, CHD6, PFAS, TMEM131, MMS22L, SOS2, MACIR, PPP1CB, ADGRL3, RPS6KA5, GREB1L, BTBD9, UBR2, CCT2, NARS1, LDHA, EWSR1, RPH3A, DSEL, TTC13, HACD3, ACOX1, TTLL12, ANKHD1,
RAB22A, SLC9A7, AMD1, ANXA5, CLIP1, PMP22, NBAS, USP54, DOCK3, SLC50A1, AIP, ENSG00000291313, CABYR, MYH9, DERPC, GLOD4, USP32, DOCK7, DPAGT1, IMMT, SACK1D, APOLD1, PMS1, TP53, SAMD4A,
DISP3, GRIN1, SPRY2, RSBN1, E2F8, PSMA6, ASH2L, EPAS1, ATRN, BAG6, SEPHS1, SUCLG1, UBE2V1, DMD, GPR158, RAB11FIP1, RNASEH2A, PLCXD2, DPM3, NASP, SF3B3, MTREX, AGAP1, TRPM2, PSMB10,
HDGFL3, LOXL2, MCF2L2, SPOCK1, NRP1, PSMD5, NUP214, TAX1BP3, HEATR1, PDSS1, CDK14, SLC39A6, PPP1R9A, COLEC12, CAPN15, VPS11, GIT2, USP15, PODXL2, MRC2, SERTAD3, CIT, ENSG00000285238, PPP2R3A, PUM2,
STIP1, CTPS1, MBNL2, TMEM184B, LEMD3, BAG3, TCF4, FSTL5, SPTAN1, MAP3K1, SOCS7, USP12, BCLAF1, SRSF8, CEP170, NUCB2, SMAD1, ERF, EXOSC9, WRN, ADGRA3, TIE1, PRRG1, RB1CC1, HERC6,
ALS2, ZEB2, DGKI, PACS1, IFFO2, WNK3, RPAP2, ACSS2, BCAP31, DBN1, DTNA, FLNA, APP, NEMF, TMOD3, SATB1, DCAF17, PABPC1, ATP2B1, OXR1, BMPR2, PRKAR2A, DEGS2, GIGYF1, DGCR8,
GGA2, SPG21, ZNF385B, TOP2A, HIGD2A, XPOT, CASZ1, B4GALNT3, JADE1, PRAG1, ATAD2B, RUSC1, UBXN4, DLGAP4, CAPN2, FAM117B, DPYSL3, PSD3, ARFGEF2, SCN2A, TLR4, DLGAP1, NTN4, PRIMA1, CEP76,
NELL1, SHCBP1, TIAM2, ENSG00000285245, RASAL2, MFGE8, FAM193A, DMXL2, ENSG00000288710, EYS, ABITRAM, SLC30A1, ABL2, PFKL, USP10, PTPRN2, PRLR, GUCY1A2, RALGAPB, NXPE3, USP25, PHF20, SLIT3, CRABP1, POMT1,
IQCC, EFR3B, PYGO2, SLX4IP, ARHGAP21, DNAJC6, CASKIN2, PABPC4, RABGAP1, FHL5, POU6F1, TLR7, ZNF423, NOS1AP, HIPK2, PI4KA, MAP1A, OPCML, TMEM38A, WDR62, SLC19A2, MAP7D2, RMND1, SKP2, SRPK1,
SGCB, CRYL1, KCNJ6, POLE, UBE4B, TBL1XR1, ATP2B4, HADHA, PCDH11Y, ANKIB1, PPME1, BDP1, RAP2C, CTSL, HABP4, NUP37, SPARC, LRP1, DNMT3A, LMNB1, PBRM1, LAMB2, HEATR5B, CDH10, ADSS2,
LMX1B, IARS2, THAP4, RECQL5, ERAL1, CHD2, FHDC1, OSBPL11, ATIC, NUP153, KIZ, HNRNPUL1, NTM, VPS28, ZSWIM6, DLG5, RBM26, IQSEC1, RIOK3, CYTH2, SCD, NEFM, SAMD4B, GABPB2, PLK2,
EHBP1L1, MKKS, RAPGEF1, EIF6, NCOR2, JAZF1

Targets supported by HITS-CLIP, Luciferase Reporter Assay (1):
LAMC1

Targets supported by HITS-CLIP, Luciferase Reporter Assay, Western Blot (1):
- TGFBR1 (transforming growth factor beta receptor 1)

Targets supported by HITS-CLIP, PAR-CLIP (248):
ACTB, AGFG1, AGO3, AKAP11, ANKHD1-EIF4EBP3, ARCN1, ARID1A, ARID2, ARL13B, ARPC5, ATG9A, ATP5F1B, ATP6V1A, AVL9, BAZ2A, BIRC6, BLTP1, BRD2, CAMK2G, CCAR1, CCAR2, CCNA2, CCNT2, CDC42, CDK1,
CDKL5, CEBPZ, CHD1, CHD4, CHD9, CHTF8, CLSTN1, CNOT1, COPA, COPS2, CREB1, CREBBP, CRYBG1, CSNK1A1, CSTF1, CTDSPL2, CUL2, DAG1, DCBLD2, DDIT4, DERL1, DHX8, DICER1, DIPK1A, DLGAP5,
DNAJA3, DNMT1, DSP, DUSP7, EDEM3, EEF2, EFCAB14, EGR1, EHBP1, EIF3A, EIF3D, EIF3L, EIF4B, EIF4G1, EIF4G2, EPC2, EVI5, FAT1, FAT4, FBXW5, FOS, FUBP3, GATAD2B, GBF1, GNG5,
GNPAT, GPBP1L1, GSK3B, GTF2A1, GTF3C2, GXYLT1, HECTD1, HIF1A, HIPK1, HMG20A, HNRNPAB, HNRNPH3, HNRNPR, HSP90AB1, HTT, HUWE1, IGF1R, IPO7, ITPR2, JAG1, JUNB, KARS1, KDM2A, KDM6A, KLF6,
KMT2C, KMT2D, LAPTM4B, LARP1, LARS1, LCOR, LDLR, LIMA1, LIN54, LITAF, LOC128125822, LRCH3, LTA4H, M6PR, MACF1, MAP1B, MAP3K7, MAPK1, MAT2A, MBD2, MBNL1, MED13L, MGA, MLEC, MOB3A,
MSH2, MTF1, MTPN, NAA60, NACC1, NBR1, NCEH1, NCOA2, NCOR1, NDUFC1, NETO2, NFATC3, NFIC, NOTCH1, NPLOC4, NRBP1, NSD1, NUCKS1, NUDCD3, NUFIP2, OSBPL8, PABIR2, PAK2, PCNX1, PDE7A,
PDE8A, PEX2, PHF12, PI4K2A, PIK3CB, PIK3R3, PIKFYVE, PLAA, PLAG1, PLCG1, POLR1A, POU2F1, PPP1CC, PPP1R10, PPP1R12A, PRDM2, PRPF3, PRPF6, PRRC2C, PSMD11, PTBP3, PTK2, PTP4A2, QSER1, RAB14,
RAD54L2, RANGAP1, RAP2A, RASA2, RBM25, RDH14, RNF19A, RNF20, RPL26, RPRD1A, RPS5, RREB1, SDAD1, SEC24C, SEMA6D, SESN1, SH3GLB1, SKI, SLC12A2, SLC25A44, SLC38A1, SLC38A2, SMAD2, SNRNP200, SNX12,
SPRED1, STK24, STX16, TAGLN2, TAOK1, TCERG1, TCF12, TFCP2, TMPO, TNPO1, TNRC6B, TP53INP1, TPT1, TRIM28, TRIO, TRPS1, TSC22D1, TTL, TULP4, TWNK, TXNDC11, TXNRD1, UBE2K, UBE3A, UBN2,
UBR4, UGCG, USP22, USP28, VCP, VLDLR, VPS13C, VPS39, WEE1, WNK1, WRNIP1, ZBED4, ZBTB10, ZBTB18, ZBTB4, ZBTB47, ZDHHC20, ZFP36L2, ZFX, ZNF281, ZNF428, ZNF644, ZZZ3

Targets supported by HITS-CLIP, PAR-CLIP, qCLASH (2):
CHD3, SYNCRIP

Targets supported by HITS-CLIP, qCLASH (2):
- SOX4 (SRY-box transcription factor 4)
- MT-ND4 (mitochondrially encoded NADH dehydrogenase 4)

Targets supported by Luciferase Reporter Assay (3):
- ADAM10 (ADAM metallopeptidase domain 10)
- ERBB4 (erb-b2 receptor tyrosine kinase 4)
- PAX6 (paired box 6)

Targets supported by Luciferase Reporter Assay, PAR-CLIP (2):
VEGFA, HDAC7

Targets supported by Luciferase Reporter Assay, Western Blot (1):
- FGF9 (fibroblast growth factor 9)

Targets supported by PAR-CLIP (772):
SUOX, ATAD2, RRM2B, PANK3, KLHL23, NAV2, DHX40, ZNF724, SHISA3, PARP12, ANKRD27, MSI2, UBA3, SMARCC2, HNRNPA0, SUMO3, TPPP, NFKBIE, TMEM41B, EEIG2, RMND5A, SEC22C, TRIM13, MBOAT1, SGMS2,
FXR1, AP2M1, SUGP2, PPIE, RC3H1, XRN1, CD48, PRPF40A, RBM22, SMG7, STOM, NHSL3, SNX18, YEATS2, KPNA1, KHDC4, PROSER1, SOCS5, COP1, POGK, CMTR2, ZNF695, POLR2G, NGLY1, PCDHA10,
ATXN7L1, KLF3, AK2, SLC25A11, TLCD5, SLC38A12, ASF1B, SH2B3, PWP2, CCL24, PER3, SLC25A30, POLG, ARPP19, SLC16A1, GRINA, TRIM4, TNPO2, TMEM167B, DNM2, RPN1, GTF2E1, POLG2, TNFRSF12A, PAFAH1B2,
SH3TC1, EMSY, TAB2, CSDE1, GAB1, GPR37, PSMD12, DDX31, BPNT1, CTSD, NDUFA6, ENPP4, MYO1D, TENT4A, METTL9, RAP1GDS1, H4C5, SKP1, SLC16A6, MT-CO3, NDUFA12, TACC2, OAZ1, TMEM63A, VIM,
GMPS, UAP1, CKAP2, MCM3, KBTBD2, RAB12, EMC1, RBM47, SP1, CA13, MAPRE2, BRD8, MDH2, PGK1, PRKX, NUP133, NCSTN, ARFIP2, UBE2J1, RPS8, PRR14L, KATNAL2, PIGA, CCNC, POGZ,
RFC2, BMP2, IFITM2, HSP90AA1, FERMT2, RIN2, ZNF678, NUP58, PDCD4, ZGRF1, DEPDC5, RAB11A, CUL1, ASXL1, SLC7A11, NR3C1, LMLN, TNIP1, KMT2B, WDR82, IL6ST, CHMP4B, GSR, ESCO2, TNRC6C,
SCN8A, ARHGAP11A, PPARA, UBE2W, MSANTD4, RB1, PPP1R15B, VIRMA, REL, YTHDF1, PIP5K1B, BNIP3, STYX, GPR180, RAD21, TOLLIP, EIF2AK2, HSPA13, VCPIP1, SRSF6, SDF2, STIL, SSBP3, TAF4, EDEM2,
RAP1B, RAB39B, CHMP3, EPM2AIP1, GPR107, TRMT61B, TOMM5, ZNF256, ELMO1, BOC, CCDC6, SFPQ, PCNA, GNAI2, UGDH, CCNG1, CAPZA2, ZFYVE26, TNRC6A, SHPRH, DBT, LPGAT1, KLHL25, ELAVL1, IFIT3,
BLK, EXD2, CHML, TPD52, RSPH3, TOGARAM1, USP11, MAD2L2, ZNF627, MEX3B, RNGTT, SMURF1, PIP4K2B, PRDM1, PGRMC2, KANSL1, ZDHHC7, HSPA4, ENSG00000254692, UBXN2B, MRPS18C, RALA, OGFRL1, SHISA5, SMC4,
SASH3, STAU1, LPIN1, MARCHF7, RNF138, RACK1, ADNP2, COPZ1, RORA, CSMD3, NQO1, NPTN, LIN9, PLXNA4, USPL1, MANBAL, ERO1A, CREBL2, PCOLCE, WDR33, MAPK13, XRCC6, NACA, ZSCAN9, SMAD4,
CCDC43, PPP6C, ATP6V1E1, RIC8B, PDE4D, METTL16, AP3D1, RBM39, PWWP2A, UQCC2, SNAPC3, MED4, RAD9A, ZNF143, FICD, NECAP1, TMCC3, S1PR1, EIF5, UTP4, ANKRD26, CNST, RANBP6, ADRB2, GBA2,
SRRD, NEIL3, RIF1, ERGIC3, USP20, TMEM209, TBC1D12, STAG2, SERINC3, ZNF92, DRC8, PRKAR2B, SLC39A10, MAGI3, EFHD2, EPRS1, PHF23, EIF2AK1, NOL10, EP400, N4BP2, DESI2, FKBP10, C9orf85, HAUS3,
DPF2, CLDND1, NUMA1, HSPA8, CHCHD10, VRK1, NUP210, SEC23B, PPP4C, BEND3, ALDH9A1, FRK, CPLANE1, C1GALT1, RPS3, RANBP10, PREX1, WWTR1, TPCN1, PCTP, ZNF268, SPON2, DR1, MED26, MATR3,
GNAS, RTF1, PCBD1, SELENOI, GPI, MOB1A, PPM1A, RPS6KB1, CDK12, MICAL2, TSR1, C12orf76, SNN, PPM1K, GK5, GPANK1, CSNK2A1, HOMEZ, SHMT2, NAA16, DDX39B, ARHGEF4, WDR6, ZNF546, SAMTOR,
HCFC1, CANX, GOLGA1, MICB, CYREN, SLK, GNL3L, ICE1, MT-ND3, PXMP4, RSL1D1, ERCC4, EMC8, C6orf62, CGGBP1, FBXO11, ELF2, FEM1B, IER5, KLHDC4, BTN3A3, KIF13A, GOSR2, SCP2, THAP11,
DUSP8, BRI3BP, DDB1, SH2D4A, ZNF622, GPD2, ATP13A3, BTLA, MAZ, DHX30, BTBD7, SIAH1, HDAC9, TARDBP, NCS1, MTMR3, SPATA13, PRKCB, VAMP3, ATP2C1, BET1, AP3B1, SMARCC1, FBRS, HIRA,
LTO1, CSNK2A2, ARHGAP5, SLC31A1, ZNF384, AEBP2, DPP9, TAF1L, ATF7IP, MINK1, CLPX, XRCC5, TRIP6, FPGS, CSNK1G3, LATS1, NOSIP, GAMT, PNRC1, ZNF276, MSANTD3, DHX36, LIFR, CCNJ, ADD3,
TDRD3, PM20D2, NR2F2, ZBED6, MARF1, NECTIN3, RFX7, GPAM, CDC42SE2, SORL1, ALDH1A3, BRWD1, NFAT5, GDI2, BCKDK, MYRFL, KLHL15, KLF9, BBX, FBXL4, DNAJB4, ZNF484, CLOCK, HACD2, MRPS16,
ZNF714, RAB2B, SPRED2, CAMK4, DCAF7, OAZ2, STAT3, CPSF7, FGF2, ZNF410, NRAS, G3BP2, HAPSTR1, ZC3H10, ESYT1, KIAA1191, FIGN, MRPS26, UHMK1, ANKRD10, CYBRD1, DGCR2, SMAD5, ZNF562, ZFP91,
RBBP6, CCT4, CHD7, CDC42BPA, CD74, ZC3H14, DCAF5, ZBTB20, TPI1, PRIM2, ZNF804A, DIP2B, PALM2AKAP2, OSBPL1A, F11R, PRSS8, CHD8, ELOC, SLAIN1, PFN2, SMG1, CHP1, VTI1B, CD47, CFAP97,
RBL1, MAST2, BICD2, PSMD13, TMEM39A, IKZF5, IPO13, LIN28B, IKBIP, TET2, FAM120A, AP3M1, CCT8, MTA2, TGFBR3, ATRAID, ZNF207, NUDT16, PRDX1, COPB1, TUBB, NUCLEOLIN, FNBP4, PPP4R3B, CYP1B1,
FBL, PKN2, MT-CO1, GBE1, ENTPD7, KANSL1L, DEK, MCUR1, ASAP1, RELA, KCMF1, CFTR, HLA-DRA, SPIN4, FOXK2, SNX16, NEDD4L, CHMP5, KCTD5, TMEM245, ANGEL1, NFS1, SP3, PNPLA2, GAREM1,
FZD6, UCHL5, HP1BP3, NOL11, ATP6V1C1, ATL3, NUP155, B4GALT5, SLC30A9, ZNF681, CAP1, RTN4, COQ10B, DMAC2, SVIP, SACK1A, LTBR, SNTB2, LOC112694756, SERTAD2, RHOBTB1, IL27RA, RPL4, STX7, RAB3GAP2,
IQGAP1, MAN1A2, TMEM123, ARL2BP, NAA25, HSPD1, YWHAG, TENT5A, LINGO4, POLR3A, SETD7, MT-ND5, PIK3C2A, CACUL1, AHRR, WDR37, SNRPA, MT-CO2, RTF2, HTRA2, PRKCI, PARP1, PLEC, N4BP1, S100A10,
ZNF780B, PLEKHG3, NLK, ARHGEF2, PSIP1, RSPRY1, CNBP, TBC1D13, YES1, WIPF2, NDUFA2, NHLRC2, RNF125, DUSP10, UBE2G1, TMEM50A, INSR, SETD1B, NUP62, CEBPG, CAPZB, ATP11C, ZNRD2, UBB, DDX6,
TMED5, BABAM1, EIF4E3, NELFB, TMED10, DLG1, TP53INP2, CLP1, ARL15, MCM4, PURA, PSMC5, AARS1, PPP1R11, C8orf76, SEC24A, PTDSS1, EMC6, TMEM260, REV3L, SLC71A1, ATP5F1A, S1PR4, H4C4, BTG3,
POLA2, CDK6, RBAK, VEZF1, ACVR2A, DSCC1, VAPA, CDS2, GSE1, TET1, NUP98, STING1, PLK1, TUBA4A, SOS1, EMD, ZNF318, R3HDM1, PPIG, SENP5, ZIC5, PLCG2, SLC11A2, ORC2, ITSN2,
FARSA, RNF10, BACH1, ZNF559, FBXO45, MTIF2, TRAF4, ENSA, TENT5C, USP36, PHKA1, NCKIPSD, GSTM4, POFUT4, IL15RA, RNF114, TSPAN3, EIF4A2, EML4, VASH2, ZC3HAV1, UBR3, ZNF367, ZNF800, PHF20L1,
ALDH1B1, CERS5, PGM3, ELK4, RAPGEF2, VARS1, KIAA1958, APEX1, TMEM38B, SNX2, FOXN2, ACSL4, ZSCAN16, ATP2A2, HADH, ITGAE, LRRCC1, MT-ND1, RIMKLB, PPIF, IGF2R, ARHGAP12, H2BC18, RPL38, PURB,
MEF2A, DDI2, SRSF10, EDC3, USP6NL, ZNF180, TSPYL1, GCC1, ZNF317, PFN1, ATXN3, ATPAF1, COX10, PTPN6, RAB30, RTN3, P2RY10, KHSRP, MAVS, BTG2, GAB2, GPATCH2, TGIF2, MKI67, SETD2,
SCMH1, ADA, PLK3, SDHB, GANAB, ENO3, NOTCH4, UTP14A, ACBD6, ZNF567, BTRC, TRAPPC2L, SGPL1, USB1, RBM12, MMD, MRPL19, ZNF765, RGMB, SH2D3C, NUDCD2, MAP3K4

Targets supported by PAR-CLIP, Western Blot (1):
SMAD3

Targets supported by PAR-CLIP, qCLASH (1):
- YOD1 (YOD1 deubiquitinase)

Targets supported by qCLASH (11):
RPLP0, ABCF1, ZBTB41, IMP4, GPR161, MT-ND4L, NRDC, RBM5, CEBPD, RNMT, BLVRB

microRNA: hsa-miR-140-5p
